Curated gene-disease associations, DisGeNET
Organism: Homo sapiens

Fasciculation, Skeletal Muscle: BCHE
Fasciculation, Tongue: BCHE
Fasting hyperglycaemia: GCK
Fatal Familial Insomnia: PRNP
Fatal post-viral neurodegenerative disorder: PRF1
Fatigable Positional Nystagmus: RPGRIP1
Fatty Acid Hydroxylase-Associated Neurodegeneration: FA2H
Fatty Liver, Alcoholic: PPARA, CYP2E1, SOD1
Favism: G6PD
Favre-Racouchot Syndrome: C9
Fazio-Londe Syndrome: SLC52A3
Fechtner syndrome (disorder): MYH9
Feeding Disorders: UTS2
Feeding and Eating Disorders: UTS2
Female Pseudohermaphroditism: NR3C1
Femur Head Necrosis: COL2A1, POMC, TRPV4
Femur bifid with monodactylous ectrodactyly: BHLHA9
Ferro-cerebro-cutaneous syndrome: PIGA
Fetal Diseases: CHUK, PRSS8
Fetal Distress: OXT
Fetal Malnutrition: MAOA
Fetal Nutrition Disorders: MAOA
Fetal Resorption: CGB3, PRL
Fetal hydrops (in perinatal or congenital neuromuscular forms): GBE1
Fetal hydrops (in some patients): CBL
Fetus Small for Gestational Age: MNX1, IGF2
Fetus or newborn affected by alcohol transmitted via placenta or breast milk: VIP, ADNP
Fibrinogen dusart phenotype: FGA
Fibroadenoma: MED12, RARA
Fibrocartilaginous Dysplasia of Bone: FOS, TRIM37
Fibrochondrogenesis: COL11A1, COL11A2
Fibrocystic Dysplasia of Bone: FOS, TRIM37
Fibrodysplasia Ossificans Progressiva: ACVR1
Fibrolamellar Hepatocellular Carcinoma: DNAJB1, PRKACA
Fibromatosis: GRM1, ANTXR2
Fibromatosis, Abdominal: APC
Fibromatosis, Aggressive: APC, CTNNB1, TNF
Fibromatosis, Gingival, Type 1: SOS1
Fibromyxosarcoma: FUS, CREB3L2, CREB3L1
Fibrosarcoma: ETV6, NTRK3, NF1
